Gene set: MP_DECREASED_B_CELL_PROLIFERATION
Species: Mus musculus
Database: MSigDB 2026.2.Mm, Mammalian Phenotype Ontology
Description: absent or reduced expansion rate of the B cell population by cell division in response to stimuli
Exact source: MP:0005093

Members (87):
Pik3cd, Pnp, Prkdc, Parp14, Ercc1, Pgap3, Mavs, Dapp1, Rela, Bcl2, Ppm1d, Nfkbid, Ptprcap, Ly96, Mark2, Smad7, Gimap5, Cd6, Cd81, Irf2, Ets1, Id3, Skap2, Clec4d, Nfkb1,
Dusp22, Zfp574, Stat6, Traf6, Ptprc, Cd74, Cd79b, Btk, Mtor, Nfkbia, Pik3ap1, Cd22, Blnk, Vav2, Bcl3, Cd59a, Tlr7, Ikzf1, Nfkb2, Fli1, Rel, Plcg2, Cd80, Irf4, Rragc,
Il5ra, Prkcb, Spib, Lyn, Tent5c, Pik3r1, Ighm, Tlr4, Ly86, Card11, Vav1, Irak4, Tirap, Sppl2a, Bcl6, Peli1, Unc93b1, Cd79a, Myd88, Relb, Zfyve16, Sema4d, Sh3bp2, Cd19, Pou2af1,
Arhgef6, Ccnd3, Dclre1c, Terc, Arhgef1, Bcl10, Tlr9, Hrh1, Ube2n, Tnfrsf13c, Zeb1, Rras2
